Organism: Gallus gallus
Source: Gene Ontology annotations
Aspect: biological process
Evidence codes: IBA biological aspect of ancestor; IEA electronic annotation

Genes annotated directly (4):
- A0A8V0YAN8: involved in, IEA
- CALHM1 (calcium homeostasis modulator 1): involved in, IEA
- TAS1R1 (taste 1 receptor member 1): involved in, IBA; IEA
- TAS1R3 (taste 1 receptor member 3): involved in, IBA; IEA

GO term: sensory perception of umami taste
The series of events required to receive an umami taste stimulus, convert it to a molecular signal, and recognize and characterize the signal. Umami taste is the savory taste of meats and other foods that are rich in glutamates. This is a neurological process.
Identifier: GO:0050917
Synonyms: umami taste perception
Parent terms: is a sensory perception of taste
